AIZL
Caenorhabditis elegans, WormBase anatomy annotations

Amphid interneuron

Identifier: WBbt:0003959
Parent terms: is a lateral ganglion left neuron; is a AIZ; is a head neuron; is a embryonic cell

Genes expressed here (35):
- acc-2 (Acetylcholine-gated chloride channel subunit acc-2): WBPaper00049020; WBPaper00060815 | enriched, WBPaper00061340; WBPaper00065841
- cam-1 (Tyrosine-protein kinase receptor cam-1): WBPaper00003851
- ceh-16 (Homeobox protein engrailed-like ceh-16): WBPaper00060123 | enriched, WBPaper00061340; WBPaper00065841
- ceh-43 (Homeobox domain-containing protein;Homeobox protein ceh-43): WBPaper00060123 | enriched, WBPaper00061340; WBPaper00065841
- cnb-1 (EF-hand domain-containing protein;Protein phosphatase 2B regulatory subunit cnb-1): WBPaper00005148
- coel-1 (Tubulin-specific chaperone cofactor E-like protein): WBPaper00044287
- eat-4 (Major facilitator superfamily (MFS) profile domain-containing protein;putative vesicular glutamate transporter eat-4): WBPaper00038117; WBPaper00044482; WBPaper00060815 | enriched, WBPaper00061340; WBPaper00065841
- exc-7 (RRM domain-containing protein): WBPaper00058767
- flp-12 (FMRF-Like Peptide): WBPaper00060815
- flp-22 (SPSAKWMRF-amide 3): WBPaper00024197
- gab-1 (Gamma-aminobutyric acid receptor subunit beta): WBPaper00050266 | enriched, WBPaper00065841
- glr-4 (GLutamate Receptor family (AMPA)): WBPaper00060815
- gpa-11 (Guanine nucleotide-binding protein alpha-11 subunit): uncertain, WBPaper00060815
- gpa-3 (Guanine nucleotide-binding protein alpha-3 subunit): WBPaper00002707; WBPaper00060815
- gtr-1 (G_PROTEIN_RECEP_F1_2 domain-containing protein): WBPaper00042213
- inx-19 (Innexin-19): WBPaper00029404; WBPaper00041675
- kal-1 (WAP-type 'four-disulfide core): WBPaper00004727; WBPaper00005236 | enriched, WBPaper00065841
- kin-29 (Serine/threonine-protein kinase kin-29): WBPaper00005098
- lgc-37 (Ligand-Gated ion Channel): WBPaper00050266 | enriched, WBPaper00065841
- lgc-38 (Gamma-aminobutyric acid receptor subunit beta): WBPaper00050266
- lin-11 (Protein lin-11): WBPaper00003025; WBPaper00004727; WBPaper00004906; 2 more
- lin-41 (Protein lin-41): WBPaper00061922
- madd-4 (Protein madd-4): uncertain, WBPaper00040335
- mec-3 (Mechanosensory protein 3): uncertain, WBPaper00001237
- mod-1 (Serotonin-gated chloride channel mod-1): WBPaper00032881; WBPaper00040967 | enriched, WBPaper00065841
- nmur-1 (G-protein coupled receptors family 1 profile domain-containing protein): WBPaper00059641 | enriched, WBPaper00065841
- npr-2 (G-protein coupled receptors family 1 profile domain-containing protein): WBPaper00046166
- ntc-1 (Nematocin): WBPaper00041684 | enriched, WBPaper00065841 | uncertain, WBPaper00041683
- odr-2 (Homolog of Odr-2 (Two);Protein quiver;Protein sleepless): WBPaper00004498; WBPaper00060815 | enriched, WBPaper00061340; WBPaper00065841
- pkc-1 (Protein kinase C;Protein kinase C-like 1B): WBPaper00025220 | enriched, WBPaper00061340
- ser-2 (G-protein coupled receptors family 1 profile domain-containing protein;Tyramine receptor Ser-2): WBPaper00006180; WBPaper00024620 | enriched, WBPaper00061340; WBPaper00065841
- syg-2 (Nephrin;Synaptogenesis protein syg-2): enriched, WBPaper00061340 | uncertain, WBPaper00033047
- tax-6 (Serine/threonine-protein phosphatase 2B catalytic subunit): WBPaper00005148 | enriched, WBPaper00061340
- unc-86 (Transcription factor unc-86): WBPaper00001357; WBPaper00060123; WBPaper00060815 | enriched, WBPaper00061340; WBPaper00065841
- zag-1 (Zinc finger E-box-binding homeobox protein zag-1): WBPaper00055360; WBPaper00060123

Genes expressed here: WBPaper00060123 (16):
- zfh-2 (Zinc Finger and Homeobox;Zinc finger homeobox protein 4;Zinc finger protein)
- ceh-74 (Homeobox domain-containing protein)
- ceh-38 (Homeobox protein ceh-38;One cut domain family member)
- unc-62 (Homeobox protein unc-62)
- ceh-39 (Homeobox protein ceh-39)
- ceh-100 (Homeobox domain-containing protein)
- ceh-48 (One cut domain family member)
- ceh-88 (Homeobox domain-containing protein)
- ceh-21 (Homeobox protein ceh-21)
- ceh-41 (Homeobox domain-containing protein)
- ceh-82 (Homeobox domain-containing protein)
- cog-1 (Homeobox domain-containing protein)
- ceh-30 (Homeobox protein ceh-30)
- ceh-44 (Homeobox protein cut-like ceh-44)
- ceh-20 (Homeobox protein ceh-20)
- ceh-58 (Homeobox domain-containing protein)

Genes expressed here: enriched, WBPaper00061340 (225):
aat-3, abts-3, acr-12, aps-2, apt-9, asp-14, atat-2, atgp-1, B0222.15, C01G12.13, C05D9.4, C06A12.19, C10A4.1, C13G5.2, C14A11.2, C16C8.16, C26B9.6, C29H12.6, C45B11.8, C45H4.14, C50D2.2, calf-1, casy-1, catp-1, cdgs-1,
cdka-1, cla-1, clec-170, clec-221, clec-42, cmd-1, cnt-2, cnx-1, col-104, col-132, col-175, comt-2, ctbp-1, cutl-28, cyp-35A5, dbd-17, dbd-9, ddr-1, dnj-16, drap-1, dyc-1, ech-5, efn-2, egg-4, egl-21,
egl-47, enu-3.3, enu-3.5, F10D7.10, F13C5.1, F14H8.8, F15A4.10, F16B3.3, F18E9.1, F19F10.1, F22B5.4, F23A7.1, F23C8.14, F25B4.8, F25D1.5, F28G4.4, F30F8.5, F35B12.10, F38B2.4, F38B7.11, F43G6.4, F45D3.2, F54E4.3, F56F10.2, F57B7.2,
far-1, fbxa-154, fbxb-24, fbxb-83, fdr-1, fipr-2, fkh-3, fox-1, frpr-13, gda-1, glna-3, gpr-158, H24K24.2, hil-7, his-34, hot-8, idpp-6, igcm-4, irg-1, irk-1, jkk-1, lgx-1, lin-10, lin-5, M01E5.4,
M01H9.5, maco-1, madf-5, mct-4, mdl-1, mec-2, mex-6, mfsd-6, miro-1, mpz-1, mrp-7, msi-1, nac-3, nas-8, ndg-4, nep-11, nhr-19, nhr-202, nhr-37, nhr-71, nhr-87, nlf-1, nlp-53, npax-2, nspa-10,
nssp-47, nssp-5, nssp-50, nssp-60, nssp-7, pals-8, par-4, pdzd-8, pes-7, pghm-1, piit-1, prdh-1, ptl-1, R09H10.1, R10E12.2, R13A1.10, R13H4.5, rab-3, rcan-1, rgs-6, ric-19, ric-4, rog-1, rpm-1, rrf-2,
rund-1, sad-1, saeg-1, sahd-1, sbt-1, shw-3, sipa-1, skr-12, slc-17.1, smvt-1, sng-1, snn-1, snt-1, snt-4, snt-5, sol-2, spp-4, srd-2, stg-1, svh-5, syp-1, T04C9.1, T08G5.15, T09B4.2, T10B5.4,
T15B7.1, T27E4.1, tag-276, tba-9, tmem-132, toca-1, tor-2, tpan-1, tsp-14, ubql-1, ugt-50, unc-1, unc-10, unc-104, unc-34, unc-36, unc-41, unc-76, unc-77, vhp-1, W01B11.6, W04G3.7, W05H12.1, W07E11.1, Y116A8C.19,
Y34D9A.8, Y38H6C.20, Y39B6A.42, Y43F8B.24, Y46H3A.4, Y48A6C.4, Y48G1BR.1, Y53F4B.20, Y54E10BL.3, Y54G2A.26, Y57A10A.4, Y57G11C.1144, Y59A8B.21, Y5H2B.3, Y60A3A.24, Y67A10A.7, Y69E1A.4, ZC443.4, ZC449.4, ZC449.8, ZC487.1, ZC581.9, zipt-2.1, ZK1073.2, ZK616.2

Genes expressed here: enriched, WBPaper00061340; WBPaper00065841 (63):
tsp-7, ZK54.3, ptrg-1, nssp-73, lgc-46, cbn-1, lgc-49, lips-5, tag-191, bug-1, mgl-3, H03E18.2, Y4C6B.2, npr-31, npr-3, pmr-1, nssp-38, nssp-65, qui-1, C01G5.25, C54G7.1, nlp-36, sto-2, prhg-1, nlp-7,
rimb-1, ptp-3, C14A11.5, unc-7, frpr-18, tyra-2, F28E10.1, K03A11.5, ast-1, tsp-6, F35H12.6, nep-26, nrx-1, clc-3, Y57G11C.46, nlp-18, dop-1, C30A5.16, T14G8.4, D2023.3, F36D4.4, lgc-4, npr-15, F36D4.1, F09F9.5,
cah-2, sem-4, lgc-31, syd-1, F23C8.13, B0393.7, ZK813.4, ida-1, sue-1, ins-17, T06F4.1, inx-1, R07A4.2

Genes expressed here: enriched, WBPaper00065841 (124):
nlp-45, C50D2.6, npr-26, gnrr-2, sqr-1, tyra-3, F54C9.7, nssp-37, tkr-2, pamn-1, linc-5, C08D8.7, gnrr-5, sru-47, cysl-1, gar-2, F56F3.7, F17B5.1, K02E10.5, srv-6, npr-14, gpa-8, trx-3, C25B8.8, npr-16,
R13H7.2, srsx-16, T22F7.4, ZK1320.5, ser-1, R12B2.8, tsp-9, R07B1.5, nrsn-1, K09F5.6, sre-4, nlp-48, Y40C5A.4, ckr-2, F07A5.4, flp-20, R12G8.1, nhr-6, nca-2, F31B12.4, C17G10.7, dpy-18, F40H3.6, B0207.2, lon-2,
C08B6.10, ins-1, npr-12, Y13C8A.1, Y41C4A.17, dhs-9, hot-1, glb-32, M03B6.5, nlp-55, nlp-13, flp-16, die-1, D1014.2, ador-1, pde-1, F58H1.7, glb-23, frpr-15, flp-7, Y47A7.2, frpr-9, F14B6.2, ZK813.8, R07D5.6,
srab-14, cpn-2, C39B10.1, nhr-27, kvs-2, C02F4.12, nssp-91, H43I07.4, clc-7, C03F11.2, C39D10.11, C02D4.10, C01H6.3, C02D4.12, lgc-41, marc-4, clh-2, pgal-1, linc-56, shk-1, cdkl-1, cbd-1, C07C7.1, gpa-9, npr-42,
nlp-11, F39F10.3, lgc-30, Y17D7C.9, igcm-3, srg-37, glb-27, H03E18.1, C37C3.11, kcnl-3, nssp-44, nlp-41, F31B12.3, ham-1, dml-1, nlp-9, ZK757.1, kcnl-1, exc-12, W01B11.1, B0507.3, tkr-3, ser-6, Y54G2A.16
